PKN1 (protein kinase N1)
Homo sapiens, KEA3, prePPI library

Content: binding partners predicted by PrePPI

Interacting proteins (904):
AAK1, ABI1, ABL1, ABL2, ACAP1, ACTN1, ACTN4, ACVR1, ACVR1B, ACVR1C, ACVR2A, ACVR2B, ACVRL1, ADORA1, ADRA2C, ADRB2, AGAP1, AGAP3, AGT, AKAP9, AKT1, AKT2, AKT3, ALK, ANAPC2,
ANKRD13C, ANKRD16, ANKRD27, ANKRD37, ANKRD52, ANKRD54, ANXA7, AP2A1, AP2A2, AP2B1, APC, APOBEC1, APP, AQP1, AQP2, AQP9, AR, ARAF, ARHGAP10, ARHGAP26, ARHGEF6, ARID1A, ARNT, ARRB1, ARRB2,
ASH2L, ATM, ATP6V0C, ATXN7L3, AURKA, AURKB, AURKC, AVP, AXIN1, BABAM1, BAP1, BAZ1B, BAZ2A, BCAR1, BCKDK, BCL2, BCL3, BCL9L, BCOR, BCORL1, BDKRB2, BIRC7, BMPR1A, BMPR1B, BMPR2,
BMX, BRAF, BRAT1, BRCA1, BRD1, BRD4, BRPF1, BRPF3, BRSK1, BRSK2, BTK, BTRC, BUB1, BUB1B, BUD23, C5AR1, CABIN1, CAD, CAMK1, CAMK1D, CAMK2A, CAMK2B, CAMK2D, CAMK2G, CAMKK1,
CAMKK2, CAMKV, CAMTA2, CARM1, CASK, CASP3, CBX4, CC2D1A, CC2D1B, CCDC85B, CCM2, CCNA2, CCNB1, CCND1, CCND2, CCND3, CCNE1, CCNG1, CCNT1, CCNT2, CCNY, CD4, CD44, CD74, CD81,
CD8A, CD8B, CDC25C, CDC27, CDC37, CDC42, CDC42BPA, CDC42BPB, CDC42BPG, CDK1, CDK10, CDK11A, CDK13, CDK14, CDK16, CDK18, CDK2, CDK20, CDK4, CDK5, CDK5R1, CDK5R2, CDK6, CDK7, CDK9,
CDKL1, CDKL2, CDKL3, CDKN1B, CDKN2A, CDKN2D, CDR2, CEBPA, CELSR2, CEP57L1, CHD3, CHD4, CHEK1, CHRNA7, CHUK, CILK1, CIT, CLCF1, CLK1, CLK2, CLK3, CLK4, CLN3, CLPB, CNKSR3,
CREBBP, CRK, CRKL, CSK, CSNK1A1, CSNK1A1L, CSNK1D, CSNK1E, CSNK1G2, CSNK2A1, CSNK2A2, CSNK2A3, CTNNB1, CTR9, CUL1, CUL3, CUL5, CXCR4, CXXC1, DAG1, DAPK1, DAPK2, DAPK3, DAXX, DBNL,
DCC, DCLK1, DCLK2, DCLK3, DDR2, DGKQ, DGKZ, DMPK, DNAJA1, DNAJA3, DNM2, DNMT1, DOCK7, DUSP10, DUSP22, DUSP3, DUSP9, DVL1, DVL2, DVL3, DYRK1A, DYRK1B, DYRK4, ECSIT, EDN1,
EEF1D, EEF2K, EGFR, EHMT1, EIF2AK1, EIF4B, ELAVL1, ENG, EP300, EP400, EPB41L5, EPHA1, EPHA10, EPHA2, EPHA4, EPHA5, EPHA7, EPHA8, EPHB1, EPHB2, EPHB3, EPHB4, EPHB6, EPO, ERBB2,
ERBB3, ERBB4, ERCC6, ERN1, ERN2, EZR, FBXW4, FEM1A, FEM1C, FER, FES, FGD4, FGFR1, FGFR3, FGFR4, FGR, FKBP8, FLNA, FOXM1, FOXO1, FRK, FRS2, FTL, FYN, FZR1,
GAB2, GABPB1, GABPB2, GAK, GALNT1, GALNT2, GALNT3, GIT1, GMIP, GNA11, GNAI2, GNAQ, GNB1, GNB2, GOLGA2, GPS1, GPS2, GRB2, GRK1, GRK2, GRK3, GRK4, GRK5, GRK6, GRK7,
GSK3A, GSK3B, GUCY2C, H1-1, H1-10, H2AX, H2BC21, H3C13, HACD3, HCK, HCLS1, HDAC1, HDAC10, HDAC2, HDAC3, HDAC4, HDAC5, HDAC6, HDAC7, HGS, HIPK1, HIPK2, HIPK3, HIPK4, HMG20B,
HMGA1, HNF4A, HOMER3, HRAS, HSF1, HSP90AA1, HSP90AB1, HSPA1L, HSPA4, HSPA5, HSPA8, HTR2A, HUWE1, IBTK, ICOSLG, IGBP1, IGF1R, IKBKB, IKBKE, IL1B, IL6, ILK, ING4, ING5, INPPL1,
INSR, IRAK1, IRAK2, IRAK3, IRAK4, ITGA5, ITGB2, ITK, JAK1, JAK2, JAK3, JUN, KALRN, KAT2A, KAT2B, KAT5, KCNMA1, KDM1A, KDM4B, KIDINS220, KIT, KMT2A, KMT2D, KRAS, KRT15,
KRT31, LATS1, LATS2, LCK, LIMK1, LIMK2, LMTK1, LRRK1, LRRK2, LYN, MACROH2A1, MADD, MAGEA10, MAK, MAP2, MAP2K1, MAP2K2, MAP2K3, MAP2K4, MAP2K5, MAP2K6, MAP2K7, MAP3K1, MAP3K10, MAP3K11,
MAP3K12, MAP3K13, MAP3K14, MAP3K19, MAP3K2, MAP3K20, MAP3K21, MAP3K3, MAP3K4, MAP3K5, MAP3K6, MAP3K7, MAP3K8, MAP3K9, MAP4K1, MAP4K2, MAP4K3, MAP4K4, MAP4K5, MAPK1, MAPK10, MAPK11, MAPK12, MAPK13, MAPK14,
MAPK15, MAPK3, MAPK4, MAPK6, MAPK7, MAPK8, MAPK8IP1, MAPK8IP2, MAPK8IP3, MAPK9, MAPKAPK2, MAPKAPK3, MAPKAPK5, MAPKBP1, MAPRE3, MAPT, MARCKS, MARK2, MARK3, MARK4, MAST1, MAST2, MAST3, MAST4, MASTL,
MATK, MAVS, MBD3, MBP, MDFI, MDFIC, MDM2, MELK, MEN1, MIB2, MID1, MINK1, MKNK1, MKNK2, MLLT1, MMS19, MOS, MTA2, MTOR, MUL1, MYC, MYLK, MYLK2, MYLK3, MYO9B,
NCAM2, NCK1, NCK2, NCOR1, NCOR2, NEFH, NEFL, NEK10, NEK11, NEK3, NEK4, NEK5, NEK6, NEK7, NEK8, NEK9, NEUROD2, NF2, NFKB1, NFKB2, NFKBIA, NFKBIB, NFKBID, NFKBIE, NIM1K,
NKX2-1, NLK, NOTCH1, NPHS1, NPM1, NPR1, NPTN, NR1H2, NR1H3, NRAS, NRBP1, NRBP2, NRK, NSD1, NTRK1, NTRK3, NUAK1, NUAK2, OXSR1, OXT, PA2G4, PAF1, PAK1, PAK2, PAK3,
PAK4, PAK5, PAK6, PARD3, PCBP2, PDCD10, PDCD4, PDGFRA, PDGFRB, PDK1, PDPK1, PDPK2P, PEAK1, PEBP1, PEX14, PHB1, PHIP, PHKG1, PHKG2, PHLDA3, PIAS4, PIK3CB, PIK3R4, PIM1, PIM2,
PIM3, PIN1, PINK1, PITPNM1, PKD1, PKD2, PKIA, PKIB, PKM, PKMYT1, PKN1, PKN2, PKN3, PLA2G6, PLAUR, PLCE1, PLCG1, PLD1, PLD2, PLK1, PLK2, PLK3, PLK4, PML, PNPLA7,
POLR2A, POMK, PPARGC1A, PPM1A, PPM1G, PPP1CA, PPP1R12A, PPP1R12C, PPP1R16A, PPP2CA, PPP2R1A, PRAG1, PRDX1, PRKAA1, PRKAA2, PRKAB1, PRKACA, PRKACB, PRKACG, PRKAG1, PRKAG2, PRKAR1A, PRKAR1B, PRKAR2A, PRKAR2B,
PRKCA, PRKCB, PRKCD, PRKCE, PRKCG, PRKCH, PRKCI, PRKCQ, PRKCZ, PRKD1, PRKD2, PRKD3, PRKDC, PRKG1, PRKG2, PRKX, PRKY, PRL, PRMT7, PRPF6, PSEN1, PSEN2, PSKH1, PSKH2, PSMD1,
PSMD10, PSMD2, PSMD3, PSMD4, PSME1, PSME3, PTEN, PTK2, PTK2B, PTK6, PTPA, PTPN11, PXK, PXN, RAB3A, RAB3D, RAB6A, RABL6, RAC1, RAC2, RAC3, RAD21, RAD23A, RAD23B, RAF1,
RALA, RAPGEF3, RARA, RASA1, RASD2, RB1CC1, RBBP4, RBBP5, RBCK1, RBM14, RBPMS, RCOR1, RELA, RET, RFXANK, RGS9BP, RHEX, RHOA, RHOC, RHOF, RHOG, RHOH, RHOQ, RHOT2, RIC8A,
RIPK1, RIPK2, RIPK3, RND3, RNF31, RNF40, ROCK1, ROCK2, ROR1, ROR2, RPL27A, RPS3, RPS6KA1, RPS6KA2, RPS6KA3, RPS6KA4, RPS6KA5, RPS6KB1, RPS6KB2, RPS6KC1, RPS6KL1, RRAS2, RSF1, RSKR, RTN4,
RUVBL2, RXRA, RYK, S100A13, S100A14, SBK1, SBK2, SBNO2, SCAND1, SCAP, SCYL1, SCYL2, SFN, SGK1, SGK2, SGK3, SH2B2, SH2D3A, SH2D3C, SHC1, SIK1, SIK2, SIK3, SIN3A, SIPA1,
SIRT1, SIRT2, SKP1, SLC12A2, SLC2A1, SLK, SMAD3, SMAD7, SMARCA2, SMARCA4, SMARCB1, SMARCC1, SMARCC2, SMARCD2, SMC1A, SMG5, SMURF1, SNRK, SNX6, SOCS1, SOCS3, SORBS3, SOX2, SPEG, SPI1,
SPRR2D, SPTAN1, SPTBN1, SQSTM1, SRC, SREBF2, SRF, SRPK1, SRPK2, SST, SSX2IP, STAT1, STAT3, STAT5A, STAT5B, STK11, STK16, STK17B, STK24, STK25, STK3, STK31, STK32A, STK32B, STK32C,
STK33, STK35, STK36, STK38, STK38L, STK39, STK4, STK40, STRADA, STRADB, STRN4, STUB1, STX1A, STX3, SUMO2, SUPT5H, SUPT6H, SYK, TAB1, TACR3, TADA2A, TADA3, TAF1, TAF5L, TAOK2,
TAOK3, TBCK, TBK1, TBL1X, TBL1XR1, TBXA2R, TCF3, TEK, TERF2, TESK1, TESK2, TEX14, TFAP4, TFE3, TGFB1, TGFBR1, TGFBR2, THRA, TLE5, TLK1, TLK2, TLN1, TLR3, TLR9, TNF,
TNFRSF11A, TNFRSF1B, TNIK, TNK1, TNK2, TNKS, TNNI3K, TOM1L1, TP53, TP53RK, TP73, TPCN1, TPD52L1, TRAF1, TRAF2, TRAF4, TRAF6, TRAF7, TRIB1, TRIB2, TRIB3, TRIM28, TRIO, TRPA1, TRPV4,
TRRAP, TSC2, TSC22D3, TSC22D4, TSSK1B, TSSK2, TSSK3, TSSK4, TSSK6, TTBK1, TTBK2, TTK, TUBA1A, TUBB, TUFM, TYK2, UBD, UBE2B, UBTF, UHMK1, ULK1, ULK2, ULK3, ULK4, UNC119,
USF2, USP21, USP4, VAV1, VAV2, VAV3, VCAM1, VCP, VDR, VIM, VRK1, VRK3, WDR5, WNK2, XRCC6, YWHAB, YWHAE, YWHAG, YWHAH, YWHAQ, YWHAZ, YY1, ZAP70, ZDHHC13, ZDHHC17,
ZEB2, ZER1, ZFAND6, ZNF282
